# MINPP1

Organism: Homo sapiens
Source: miEAA, NPInter mature

microRNAs (39):
- hsa-miR-138-1-3p
- hsa-miR-548u
- hsa-miR-1245a
- hsa-miR-30b-3p
- hsa-miR-1304-5p
- hsa-miR-558
- hsa-miR-513a-3p
- hsa-miR-125a-3p
- hsa-miR-595
- hsa-miR-1276
- hsa-miR-934
- hsa-miR-562
- hsa-miR-935
- hsa-miR-485-3p
- hsa-miR-3121-3p
- hsa-miR-548x-3p
- hsa-miR-410-3p
- hsa-miR-3137
- hsa-miR-545-3p
- hsa-miR-4264
- hsa-miR-30d-3p
- hsa-miR-342-3p
- hsa-miR-574-3p
- hsa-miR-1289
- hsa-miR-454-3p
- hsa-miR-128-3p
- hsa-miR-30a-3p
- hsa-miR-30c-1-3p
- hsa-miR-4302
- hsa-miR-4273
- hsa-miR-216a-3p
- hsa-miR-142-3p
- hsa-miR-27a-3p
- hsa-miR-30e-3p
- hsa-miR-579-3p
- hsa-miR-548c-3p
- hsa-miR-2115-3p
- hsa-miR-27b-3p
- hsa-miR-4309
